Gene list: induction of positive chemotaxis
Species: Homo sapiens
Database: Harmonizome dataset GO Biological Process Annotations 2025
Description: Any process that initiates the directed movement of a motile cell or organism towards a higher concentration in a concentration gradient of a specific chemical. (Gene Ontology, GO_0050930)
Link: http://amigo.geneontology.org/amigo/term/GO:0050930
Set type: biological process
Association: gene-biological process associations from curated gene annotations
Measurement: association by literature curation

Genes (11):
- VEGFD (vascular endothelial growth factor D)
- VEGFB (vascular endothelial growth factor B)
- VEGFC (vascular endothelial growth factor C)
- PGF (placental growth factor)
- NTF3 (neurotrophin 3)
- CREB3L4 (cAMP responsive element binding protein 3 like 4)
- SCG2 (secretogranin II)
- CXCL8 (C-X-C motif chemokine ligand 8)
- VEGFA (vascular endothelial growth factor A)
- CXCL12 (C-X-C motif chemokine ligand 12)
- AZU1 (azurocidin 1)
